# comma arrest emb WBPhenotype:0000367

Organism: Caenorhabditis elegans
Source: WormEnrichr library Phenotypes WormBase 2018
Set type: genes associated with a phenotype

Genes (9):
- atp-2 (ATP synthase subunit beta, mitochondrial)
- nuo-1 (NADH dehydrogenase)
- rhr-1 (Ammonium transporter AmtB-like domain-containing protein)
- sqv-1 (UDP-glucuronate decarboxylase)
- sqv-2 (Beta-1,3-galactosyltransferase sqv-2)
- sqv-4 (UDP-glucose 6-dehydrogenase)
- sqv-7 (UDP-sugar transporter sqv-7)
- sqv-8 (Galactosylgalactosylxylosylprotein 3-beta-glucuronosyltransferase sqv-8)
- ubc-12 (NEDD8-conjugating enzyme ubc-12)
